GOBP_INDOLE_CONTAINING_COMPOUND_CATABOLIC_PROCESS
Homo sapiens, MSigDB 2026.2.Hs, GO biological process

indole-containing compound catabolic process

Exact source: GO:0042436

Members (11):
ACMSD, AFMID, ALDH9A1, HAAO, IDO1, IDO2, IL4I1, KMO, KYNU, MAOA, TDO2
